Organism: Drosophila melanogaster
Source: Alliance of Genome Resources curated wild-type expression

Genes expressed here (16):
- cnc (cap-n-collar): (embryonic stage, RNA in situ) PMID:1911393
- croc (crocodile): (embryonic stage 7, immunohistochemistry) PMID:7489720; (embryonic stage 7, RNA in situ) PMID:7489720
- ds (dachsous): (embryonic stage 16, in situ reporter) PMID:7601355
- ems (empty spiracles): (early extended germ band stage, RNA in situ) PMID:1376248; (embryonic stage 8, RNA in situ) PMID:1376248; 13 more
- en (engrailed): (embryonic stage 14, protein expression) PMID:1483381; (embryonic stage 15, protein expression) PMID:1483381; 12 more
- gsb (gooseberry): (embryonic stage 10, immunohistochemistry) PMID:12835379; (embryonic stage 11, immunohistochemistry) PMID:12835379; 1 more
- hh (hedgehog): (embryonic stage, RNA in situ) PMID:1280560; (embryonic stage, RNA in situ) PMID:1394430
- kn (knot): (embryonic stage 6, RNA in situ) PMID:10477305; (embryonic stage 4, RNA in situ) PMID:10477305; 6 more
- lab (labial): (embryonic stage 10, immunohistochemistry) PMID:12835380; (embryonic stage 9, immunohistochemistry) PMID:12835380; 1 more
- mir-11 (mir-11 stem loop): (embryonic stage 4, RNA in situ) PMID:16330759; (embryonic stage 5, RNA in situ) PMID:16330759
- ovo (ovo): (embryonic stage 12, RNA in situ) PMID:7748792
- slp1 (sloppy paired 1): (embryonic stage 10, transcript expression) PMID:1317319; (embryonic stage 8, transcript expression) PMID:1317319; 15 more
- slp2 (sloppy paired 2): (late extended germ band stage, northern) PMID:1317319; (embryonic stage 15, northern) PMID:1317319; 12 more
- tll (tailless): (embryonic stage 10, in situ reporter) PMID:11731230; (embryonic stage 10, in situ reporter) PMID:12183376
- vri (vrille): (embryonic stage 13, RNA in situ) PMID:9258679
- wg (wingless): (embryonic stage, protein expression) PMID:1483381

Further genes annotated to more specific terms (60):
vvl Kr Ilp2 Ser mirr vnd Tab2 Desi dac Dr fuss CalpA dnc ort Ir76b klu Dop1R1 Proc Sgsh l(1)sc lbe Fas2 Vmat Tk Sap47
ind gcm oc CG14968 unpg janA Ir100a toy qsm Dh44 Gr66a hb CG12869 mGluR IFT46 maf-S nub repo boly ChAT svp Oamb btd hkb Ir25a
sNPF Lgr3 Gfrl sens out Pdfr ey cas beat-Vc Dh31

Structure: intercalary segment
Most posterior of the procephalic segments. Contains the tritocerebrum.
Identifier: FBbt:00000010
Parent terms: is a procephalic segment
Child terms with annotated genes: embryonic intercalary segment (16); larval intercalary segment (19); embryonic/larval hypopharynx (2); intercalary segment sense organ (13); adult intercalary segment (19); tritocerebrum (52)
